Bromfenac
Homo sapiens, Harmonizome dataset DrugBank Drug Targets

Amfenac in which the the hydrogen at the 4 position of the benzoyl group is substituted by bromine. It is used for the management of ocular pain and treatment of postoperative inflammation in patients who have undergone cataract extraction. It was withdrawn from the US market in 1998, following concerns over off-label abuse and hepatic failure. (Chemical Entities of Biological Interest Ontology, CHEBI_240107)

Link: http://www.drugbank.ca/drugs/DB00963
Set type: drug
Association: protein-drug associations by manual literature curation
Measurement: association by literature curation

Genes (2):
PTGS1 PTGS2
